# eif2b4

Organism: Homo sapiens
Source: Harmonizome dataset GeneRIF Biological Term Annotations
Set type: biological term
Association: gene-biological term associations from literature-supported statements describing functions of genes
Measurement: association by literature curation

eukaryotic translation initiation factor 2B, subunit 4 delta, 67kDa. Eukaryotic initiation factor 2B (EIF2B), which is necessary for protein synthesis, is a GTP exchange factor composed of five different subunits. The protein encoded by this gene is the fourth, or delta, subunit. Defects in this gene are a cause of leukoencephalopathy with vanishing white matter (VWM) and ovarioleukodystrophy. Multiple transcript variants encoding different isoforms have been found for this gene. [provided by RefSeq, Jul 2008] (NCBI Entrez Gene Database, 8890)

Genes (2):
- EIF2B1 (eukaryotic translation initiation factor 2B subunit alpha)
- EIF2B4 (eukaryotic translation initiation factor 2B subunit delta)
